Organism: Homo sapiens
Source: Harmonizome dataset GO Cellular Component Annotations 2023
Set type: cellular component
Association: gene-cellular component associations from curated gene annotations
Measurement: association by literature curation

Genes (30):
- ARHGEF25 (Rho guanine nucleotide exchange factor 25)
- CAPN3 (calpain 3)
- DES (desmin)
- LMOD1 (leiomodin 1)
- LMOD2 (leiomodin 2)
- LMOD3 (leiomodin 3)
- MYBPC1 (myosin binding protein C1)
- MYBPC3 (myosin binding protein C3)
- MYH2 (myosin heavy chain 2)
- MYH4 (myosin heavy chain 4)
- MYH6 (myosin heavy chain 6)
- MYH7 (myosin heavy chain 7)
- MYL1 (myosin light chain 1)
- MYL12B (myosin light chain 12B)
- MYL2 (myosin light chain 2)
- MYL7 (myosin light chain 7)
- MYL9 (myosin light chain 9)
- OBSCN (obscurin, cytoskeletal calmodulin and titin-interacting RhoGEF)
- PDE4DIP (phosphodiesterase 4D interacting protein)
- PSMA6 (proteasome 20S subunit alpha 6)
- SCO1 (synthesis of cytochrome C oxidase 1)
- SCO2 (synthesis of cytochrome C oxidase 2)
- TMOD1 (tropomodulin 1)
- TMOD2 (tropomodulin 2)
- TMOD3 (tropomodulin 3)
- TMOD4 (tropomodulin 4)
- TNNI3 (troponin I3, cardiac type)
- TNNT2 (troponin T2, cardiac type)
- TWF1 (twinfilin actin binding protein 1)
- TWF2 (twinfilin actin binding protein 2)

Gene set: myofibril
The contractile element of skeletal and cardiac muscle; a long, highly organized bundle of actin, myosin, and other proteins that contracts by a sliding filament mechanism. (Gene Ontology, GO_0030016)
Link: http://amigo.geneontology.org/amigo/term/GO:0030016
